TG(22:2(13Z,16Z)/20:4(8Z,11Z,14Z,17Z)/20:5(5Z,8Z,11Z,14Z,17Z))
Homo sapiens, Harmonizome dataset HMDB Metabolites of Enzymes

Link: http://www.hmdb.ca/metabolites/HMDB54597
Set type: metabolite
Association: protein-metabolite associations by manual literature curation
Measurement: association by literature curation

Genes (34):
- APOA1 (apolipoprotein A1)
- APOA4 (apolipoprotein A4)
- APOA5 (apolipoprotein A5)
- APOB (apolipoprotein B)
- APOC3 (apolipoprotein C3)
- APOE (apolipoprotein E)
- CD36 (CD36 molecule (CD36 blood group))
- CEL (carboxyl ester lipase)
- CES1 (carboxylesterase 1)
- CETP (cholesteryl ester transfer protein)
- CPT1A (carnitine palmitoyltransferase 1A)
- CPT1B (carnitine palmitoyltransferase 1B)
- CPT2 (carnitine palmitoyltransferase 2)
- DGAT1 (diacylglycerol O-acyltransferase 1)
- DGAT2 (diacylglycerol O-acyltransferase 2)
- LIPA (lipase A, lysosomal acid type)
- LIPC (lipase C, hepatic type)
- LIPE (lipase E, hormone sensitive type)
- LIPF (lipase F, gastric type)
- LIPG (lipase G, endothelial type)
- LPL (lipoprotein lipase)
- MGLL (monoglyceride lipase)
- MOGAT1 (monoacylglycerol O-acyltransferase 1)
- MOGAT2 (monoacylglycerol O-acyltransferase 2)
- MOGAT3 (monoacylglycerol O-acyltransferase 3)
- MTTP (microsomal triglyceride transfer protein)
- P4HB (prolyl 4-hydroxylase subunit beta)
- PLB1 (phospholipase B1)
- PNLIP (pancreatic lipase)
- PNLIPRP1 (pancreatic lipase related protein 1)
- PNLIPRP2 (pancreatic lipase related protein 2 (gene/pseudogene))
- PNPLA3 (patatin like domain 3, 1-acylglycerol-3-phosphate O-acyltransferase)
- PNPLA4 (patatin like domain 4, phospholipase and triacylglycerol lipase)
- SLC27A1 (solute carrier family 27 member 1)
